Organism: Mus musculus
Source: UniBind robust binding sites (part 2 of 2)
Method: ChIP-seq peaks with a well-placed motif match, within 1000 bases of a transcription start site; from most of the collection's experiments

Genes with a site, most supported first, continued:
Gm44564, Ercc1, Polr1g, Apoe, Gm16175, Map4k1, Eif3k, ENSMUSG00000109049, Pdcd2l, Pepd, Zfp819, Slc6a21, Ruvbl2, Ftl1, ENSMUSG00000110350, Spaca4, Tmem86a, Gm45474, Prmt3, Fancf, Gm44743, Cers3, Gm39027, Sema4b, Platr32,
Sytl2, Tmem126a, Gm44907, Ddias, Prcp, Mir6394, Clns1a, Rsf1os2, ENSMUSG00000081359, Gm45548, Xntrpc, Xndc1, Art5, Gm57190, ENSMUSG00000110033, Trim3, Cyb5r2, Wee1, Tmc5, Gm45847, Gm45846, Cln3, ENSMUSG00000108382, Sephs2, Gm44729,
Zfp747l1, Phkg2, Rusf1, Uros, Bccip, Rnh1, Mrpl23, Mrgpre, Fadd, Cd209f, ENSMUSG00000108941, Tnfsf13b, Rps16-ps3, Fbxo25, Tdrp, Gm31784, Plpbp, ENSMUSG00000091154, Gm1698, Nrg1, Ppp1r3b, Gm45469, Npy1r, Slc18a1, Ssbp4,
Lsm4, Kcnn1, Mir6769b, Tom1, Gm45822, Usp38, Trmt1, Junb, Cfap20, Pdp2, Esrp2, 1810019D21Rik, 1110028F18Rik, Chtf8, ENSMUSG00000102271, Wwp2, Gm45833, Cdt1, Trappc2l, Galns, Ntpcr, Tarbp1, Tomm20, Gm45746, Gucy1a2,
Msantd4, Gm45815, S1pr2, Mir199a-1, Kank2, Igsf9b, Dcps, Rpusd4, Sir2l1, Stt3a, Gm26787, Msantd2, Siae, Or8b3, Tbcel, Slc37a4, Gm26306, Gm47160, Usp28, ENSMUSG00000092965, Nrg4, Tmem266, 1700041C23Rik, 4930461G14Rik, Nptn,
ENSMUSG00000094201, 1700055C04Rik, Spg21, ENSMUSG00000111621, Rnf111, Atosa, Myo6, ENSMUSG00000097241, Irak1bp1, Gm48842, Gm37484, Gm47620, Plscr1, Slc25a36, ENSMUSG00000103857, ENSMUSG00000099491, Pik3r4, Slc38a3, Nme6, ENSMUSG00000070282, Gpd1l, Gm31410, Gm16295, Scn5a, Myrip,
5830454E08Rik, Gm26797, Clcn5, Mir532, Rbm3, Rbm3os, Lonrf3, Steep1, ENSMUSG00000080942, Firre, Gk, ENSMUSG00000098262, Atp7a, Chm, Armcx4, B230119M05Rik, Armcx1, Armcx3, Armcx2, Tceal5, Tceal1, Tsr2, Kdm5c, Kantr, Rragb,
Txlng, Uty, Rrs1, Sgk3, Crispld1, Gm16070, Mcm3, Phf3, Ptp4a1, Vwa3b, Eif5b, Txndc9, Gm37707, Tpp2, Gm8304, Akap19, Coq10b, ENSMUSG00000103030, ENSMUSG00000100372, Clk1, Fastkd2, Mdh1b, Tmem169, Pecr, Abcb6,
ENSMUSG00000099204, Tuba4a, Dnpep, Stk11ip, Gm47959, B3gnt7, Gm28626, Capn10, 4930440C22Rik, Serpinb8, Gm27184, Tmem185b, Steap3, Nuak2, Ptprv, Arl8a, Ipo9, ENSMUSG00000104366, Gm46246, Npl, Ankrd45, Mettl13, Atp1b1, Mael, Ildr2,
Pfdn2, Nit1, Spmip3, ENSMUSG00000099303, Smyd3, Coq8a, Parp1, H3f3a, H3f3aos, Pycr2, Rrp15, ENSMUSG00000097784, D1Pas1, Gm37912, Spata45, Atf3, Syt14, Plekhg1, Fbxo5, Cnksr3, Fbxo30, ENSMUSG00000097007, Fuca2, Gm17230, ENSMUSG00000112397,
4930579H20Rik, Rnf146, Gm30698, Gm48094, Calhm6, Ccn6, Fig4, Ak9, Bend3, Crybg1, Atg5, Rps19-ps10, Gcc2, ENSMUSG00000112710, Hnrnph3, Pbld2, ENSMUSG00000112126, Ddt, Chchd10, Gm867, Lss, Sumo3, Gm49325, Krtap10-4, Gpx4,
Apc2, Gm15124, Gm15123, Rexo1, Klf16, Pip5k1c, Mir6913, Smim44, BC025920, Uqcc6, Txnrd1, Gm38560, ENSMUSG00000112326, Syn3, 1810014B01Rik, Gm8435, Utp20, Gm47589, Slc25a3, Lta4h, Ube2n, Gm15664, Bbs10, Tbc1d15, Lyz1,
Cand1, Grip1, Gm15961, Tbk1, Xpot, Dtx3, F420014N23Rik, Pip4k2c, Nab2, ENSMUSG00000040195, Spryd4, Zc3h10, Pa2g4, Rab5b, Or6c35, Patz1, Rnf185, 8430429K09Rik, Osbp2, Slc35e4, Pes1, Mir6918, Ewsr1, Rhbdd3, Snora9,
Snhg15, Ccm2, Gm24000, Pno1, Dnaaf10, ENSMUSG00000103828, B3gnt2, Gm12065, Rps27a, Clhc1, Sptbn1, Npm1, Ranbp17, ENSMUSG00000082309, Pank3, C1qtnf2, ENSMUSG00000092889, Med7, Gfpt2, Rnf130, Canx, Zfp2, Nhp2, Xtbd1, Vdac1,
Uqcrq, ENSMUSG00000082271, ENSMUSG00000082380, Mir7652, Larp1, Cfap144, Trim17, H2ac25, H2bc26, ENSMUSG00000106175, ENSMUSG00000085551, Gid4, Atpaf2, Drg2, Mief2, Mir5100, Tmem11, Akap10, Fbxw10, Glp2r, Per1, Trp53, Eif4a1, Tmem102, Nlgn2,
Tmem256, Derl2, Mis12, Ctns, Shpk, Mir6926, Tsr1, Sgsm2, Myo18a, Rab34, Poldip2, Vma12, ENSMUSG00000084969, ENSMUSG00000081828, Bcas3, Tbx4, Akap1, Trim25, Kat7, Gm11520, Fam117a, Gm11521, Atp5mc1, Hoxb5, Cdk5rap3,
D030028A08Rik, Kpnb1, Psmb3, Cwc25, Krtap4-25, Psme3, Vat1, G6pc3, Hrob, Ccdc43, Bptf, Nol11, C330019F10Rik, Gm11649, Gm11656, Recql5os1, Itgb4, Septin9, Gm11729, Tnrc6c, Ccdc57, Narf, Foxk2, Fn3k, Qtgal,
Gm35208, Gm48213, Adi1, Sypl1, Atxn7l1, Tspan13, Dgkb, ENSMUSG00000114166, Dnajb9, Mir5627, ENSMUSG00000112651, Fbxo33, Gm18242, Gm3086, Timm9, 2700049A03Rik, Hif1a, Mthfd1, Gm47525, Actn1, Susd6, Gm47941, Map3k9, Acot6, Galc,
Gm47439, 1700064M15Rik, Gm10433, Gm48296, Gm48382, Lyset, Moap1, D430019H16Rik, Amn, ENSMUSG00000097381, Tmem179, ENSMUSG00000103898, ENSMUSG00000096074, Ighv1-74, Pitrm1, Zfp184, Gm11280, Vmn1r202, ENSMUSG00000113440, Acot13, Tdp2, Prl7c1, ENSMUSG00000113216, ENSMUSG00000113987, Mirlet7d,
ENSMUSG00000091383, Cks2, Gadd45g, Sfxn1, Gm16248, Unc5a, Hnrnpk, Rmi1, Spata31d1b, Mir27b, Mir23b, Mir3074-1, Mir24-1, ENSMUSG00000110393, ENSMUSG00000044081, Zfp65, Tent4a, Gm3772, Gm38191, Gm4057, Gm4211, Tmem167, Xrcc4, Rasgrf2, Tent2,
F2rl1, Lncenc1, Ankra2, Utp15, Foxd1, Mccc2, Ccdc125, Cdk7, Map3k1, ENSMUSG00000085204, Cspg4b, Snx18, Nr1d2, Saysd1, Chchd1, ENSMUSG00000097577, Adk, Polr3a, Rps24, Ppif, Tasor, Uqcc5, Gm7707, Tspan14, Txndc16,
Gpr137c, ENSMUSG00000115209, Gm15222, Zfp219, Gm49086, Acin1, Dcaf11, ENSMUSG00000053588, Irf9, Rnf17, Kpna3, Gm17941, Neil2, Gm38409, Kctd9, Cdca2, Mlnr-ps, Med4, Zc3h13, Kctd4, Tsc22d1, Vwa8, Commd6, Mir5130, Kctd12,
Fbxl3, Gm25901, Dzip1, Farp1, ENSMUSG00000100585, Rai14, 4930556M19Rik, Sub1, Gm48956, Retreg1, Dap, Gm49088, Gm41290, Rida, Pop1, Gm49282, Klf10, Gm16291, ENSMUSG00000115477, Gm49211, Trib1, Gm7814, ENSMUSG00000093387, Ago2, Ptp4a3,
Top1mt, Zftraf1, 1700025B11Rik, Sox10, Gm10863, Pla2g6, Cbx6, Npcd, Syngr1, 8430426J06Rik, Rbx1, Tef, Tob2, Gm49476, Smdt1, Naga, ENSMUSG00000075511, Gm46495, Fbln1, Mapk12, Ppp6r2, Sco2, Acr, ENSMUSG00000096784, Slc38a1,
1700031M16Rik, Ccnt1, ENSMUSG00000091050, Fkbp11, Tuba1b, Tuba1c, Prpf40b, Tmbim6, Gm17349, Lima1, Gm49494, Dip2b, Gm27209, Krt80, ENSMUSG00000088286, Hoxc12, Cbx5, Hnrnpa1, Or1f19, Coro7, Ubald1, ENSMUSG00000088543, Mpv17l, Ap2m1, Polr2h,
Lsg1, Poglut1, Nectin3, Gm2541, Hemk2, Chaf1b, Pigp, Ttc3, Vps26c, Gm49797, Ldhal6b, ENSMUSG00000023809, Cep43, Pde10a, Qki, Wtap, Riok2, Gm53028, Gm9772, Hcfc1r1, Thoc6, Prss41, Rab26, ENSMUSG00000117423, Igfals,
Telo2, Ube2i, Sox8, Cerox1, Dusp1, Ergic1, Bnip1, Gm17382, Gm50254, Gm36199, Tmem217b, Tbc1d22bos, Mir7667, Ndufv3, ENSMUSG00000097305, Notch3, Brd2, H2-DMa, Crisp1, Supt3, Cdc5l, B230354K17Rik, Slc29a1, Mymx, 1600014C23Rik,
F630040K05Rik, Abcc10, Cnpy3, Tomm6, Tomm6os, Frs3os, Zfp119b, Ubxn6, Plin3, Kdm4b, Clpp, Gm50028, Cdc42ep3, Gm17315, Gm37555, Gm49985, Atl2, Dhx57, C230072F16Rik, Eml4, Socs5, Gm50005, Thoc1, Cables1, Mir1901,
ENSMUSG00000097440, Hrh4, Taf4b, Rnf125, Gm16558, ENSMUSG00000055771, Kdm3b, Hspa9, Cystm1, Pcdha9, Gnpda1, Spry4, ENSMUSG00000118257, Tcerg1, ENSMUSG00000118013, ENSMUSG00000093158, Gm49975, Srfbp1, Snx2, Synpo, Slc26a2, Txnl1, Gm50118, Gm50119, Acaa2,
Dym, Gm20544, Gm18978, Adnp2, 4930445N18Rik, Gm50434, ENSMUSG00000117739, Pcx, Lrfn4, Sptbn2, Eif1ad, Banf1, Mus81, ENSMUSG00000043488, Neat1, ENSMUSG00000098986, Pola2, Bscl2, Gng3, Stx3, Or5b107, Foxb2, Tjp2, Prkg1, Cnnm1,
Gm47936, Slf2, Mrpl43, Twnk, Kazald1, Pprc1, Nolc1, Slc68a1, Gm50339, Gm50281, Rpl31-ps18, 1700001K23Rik, 4930449E18Rik, Hspa12a, Meig1, Fam107b, ENSMUSG00000080820, Camk1d, Sec61a2, ENSMUSG00000085818, ENSMUSG00000083900, Gm37851, Pfkfb3, ENSMUSG00000098575, Pnpla7,
Mrpl41, Sec16a, 0610009E02Rik, Surf2, Surf1, Pierce1, Ak8, Spaca9, Lrrc8a, ENSMUSG00000100747, Ass1, Nup214, Ptges2, Ttc16, Ptrh1, ENSMUSG00000106994, Wdr38, ENSMUSG00000085755, Qtman, Rif1, Gm13522, Gm13501, Tank, Cers6, Dcaf17,
Hat1, ENSMUSG00000081957, Atf2, ENSMUSG00000089015, Ube2e3, Pde1a, Timm10, Slc43a1, Fnbp4, Mtch2, Rapsn, Ckap5, Arhgap1, Zfp408, Hsd17b12, Nat10, 4930547E08Rik, ENSMUSG00000077236, Depdc7, Or4k47, Vps18, Wdr76, Spg11, Myef2, Galk2,
Gpat2, Pcna, ENSMUSG00000087377, Mcm8, Trmt6, Gm14210, Tasp1, Zfp133-ps, Smim26, Nanp, Mapre1, Bpifb5, Eif2s2, ENSMUSG00000085317, Gm14257, ENSMUSG00000084113, Manbal, Src, Lbp, Top1, Wfdc6a, Zfp335, Zfp335os, Slc35h1, Elmo2,
Znfx1, Zfas1, Gm25878, ENSMUSG00000098430, Slc9a8, Ripor3, Gm14236, Adnp, Sall4, ENSMUSG00000086348, Bcas1os2, Rbm38, 4930591A17Rik, Gata5, Srms, Uckl1, Ca13, Cp, Gm38324, Lrrc34, Lrriq4, Gm37592, Gm5148, Pgrmc2, Platr4,
ENSMUSG00000104491, Gm29741, Naa15, Gm18660, Rnf13, Gm38288, Slc33a1, Gm22279, ENSMUSG00000103815, Lrrc77, Tmem131l, Lrrc71, Hdgf, ENSMUSG00000103574, Ubqln4, Lamtor2, Rusc1, Mtx1, Adar, Jtb, ENSMUSG00000104338, Cgn, Gm128, Ca14, Bola1,
Gm43222, Wars2, Nras, Slc16a1, 4930564D02Rik, Wdr77, Atp5pb, Gm42890, Gm43709, Lrif1, Rbm15, Gm43746, Sypl2, ENSMUSG00000105961, Sars1, Extl2, Slc30a7, ENSMUSG00000082394, ENSMUSG00000093054, Ndst3, ENSMUSG00000065788, Slc39a8, Gm40155, Lamtor3, Gm43689,
Trmt10a, Mttp, Adh5, Selenof, Hs2st1, ENSMUSG00000064960, Clca4b, Zzz3, St6galnac3, ENSMUSG00000099186, Nsmaf, 8430436N08Rik, Trp53inp1, Ndufaf4, Rragd, Cnr1, ENSMUSG00000082367, Aqp3, Vcp, Mir5120, Fbxo10, Abca1, Tmem38b, Gm12484, Epb41l4b,
Tmem268, Ptprd, Gm12635, Tusc1, Foxd3, Pgm1, E130102H24Rik, Dynlt5, Gm26047, ENSMUSG00000106163, Cdkn2c, ENSMUSG00000098491, Rnf220, Ipo13, Ybx1, Gm37817, Foxj3, Frg2f1, Gm12959, Guca2a, Akirin1, Lsm10, Trappc3, Tmem200b, Gm50475,
Taf12, Snora16a, Snhg12, ENSMUSG00000105911, Phactr4, Ppp1r8, Fam76a, Gpr3, Arid1a, Dhdds, Rsrp1, Cnr2, Otud3, Tmco4, Capzb, Rcc2, ENSMUSG00000097620, Gm13074, Hspb7, Tmem82, Casp9, Gm9768, Gm25880, ENSMUSG00000097871, Pex10,
Slc35e2, Cdk11b, Gm16023, Pex1, Rbm48, Gtpbp10, A630072M18Rik, Cdk5, Nub1, Rheb, Paxip1, Gm43611, Gm26608, ENSMUSG00000078182, Tyms, Drc1, Kcnk3, Preb, Slc30a3, Gm9924, Rbks, Babam2, Rab28, Qdpr, Lcorl,
5830416I19Rik, Gm31363, Smim14, Gm43552, ENSMUSG00000107195, ENSMUSG00000106706, Gabrg1, Fip1l1, Srd5a3, Ppat, Paics, Gm7337, Rufy3, Gm19619, Sdad1, Nup54, Septin11, Gm43173, Fras1, Cfap299, Prkg2, Enoph1, Hnrnpdl, Lin54, ENSMUSG00000088742,
Brdt, Gtpbp6, Fbrsl1, Pus1, Gm26953, ENSMUSG00000098395, Tpst2, Gm43353, Mir7229, Myo1h, Rnf10, Gm13832, ENSMUSG00000094377, ENSMUSG00000096243, B230112J18Rik, ENSMUSG00000118628, Gm42930, Atxn2, Anapc7, Kdm2b, A930024E05Rik, Gm38102, Psmd9, Gm37415, Snrnp35,
Tctn2, Gusb, Auts2, Lat2, Cldn3, Abhd11, Gm43372, Tbl2, Ywhag, Mir7035, 4933404O12Rik, Ache, Gm42456, Mepce, ENSMUSG00000106435, ENSMUSG00000105787, Ap4m1, Mcm7, Lamtor4, Zfp68, Gm42815, Get4, Chlsn, Mafk, Snx8,
Fbxl18, Zfp853, Lmtk2, Bri3, Zfp655, Gtf3a, Pdx1, Plut, Gm15721, Gm15408, Medag, Stard13, Sem1, Tmem106b, 2210408F21Rik, Cnot4, ENSMUSG00000091313, Agk, Trbd1, Repin1, Gm44965, Ccdc126, Fam221a, Snx10, Hoxa11,
ENSMUSG00000086427, ENSMUSG00000098435, ENSMUSG00000098717, ENSMUSG00000098969, Scrn1, ENSMUSG00000104746, Igkv19-93, Krcc1, Mir8112, Kdm3a, ENSMUSG00000081669, Klf15, Gm44117, ENSMUSG00000097693, 1810044D09Rik, Tmem43, Chchd4, Tmf1, Thumpd3, Gm43868, Jagn1, ENSMUSG00000042087, ENSMUSG00000093079, Atp6v1e1, Parp11,
Cracr2a, ENSMUSG00000056771, ENSMUSG00000107896, Ybx3, 2810454H06Rik, Cdkn1b, Gm44238, Pyroxd1, ENSMUSG00000087302, Ccdc91, ENSMUSG00000072660, Rps9, Isoc2b, U2af2, Gm45133, Zscan5b, ENSMUSG00000109080, Zfp582, Zscan4-ps4, Ccdc9, Arhgap35, Gm44589, Vasp, Zfp296, Zfp428,
Cic, Lipe, 4732471J01Rik, Bckdha, Exosc5, Sptbn4, Gm44924, Pld3, 2310022A10Rik, Akt2, Zfp607a, Eid2b, Fbxo27, Sirt2, Nfkbib, Gm44872, Gm26920, Zfp566, Zfp382, Prodh2, Arhgap33os, ENSMUSG00000097750, Gm37452, Gm30684, AW146154,
Gm20449, Zfp788, Scaf1, Rps11, Pih1d1, Aldh16a1, Tead2, Kcna7, ENSMUSG00000076036, Tmem143, Syngr4, Misfa, E2f8, Gm2788, Nell1, Gm29296, Trpm1, Mphosph10, Mcee, Abhd2, ENSMUSG00000108387, Cib1, Gdpgp1, ENSMUSG00000082954, Ndufs6b,
Ap3b2, Efl1, Saxo2, Dlg2, Gm31663, ENSMUSG00000108405, Emsy, Gm45187, Xrra1, Spcs2, Coa4, Or51f1, ENSMUSG00000073908, Syt9, Ppfibp2, Akip1, Ipo7, Swap70, Smg1, 4930583K01Rik, Coq7, Acsm2, Thumpd1, Vwa3a, Gm44661,
Rbbp6, ENSMUSG00000108452, Bola2, Slx1b, Asphd1, Zfp553, Rnf40, Cfap119, Fbxl19, Orai3, Bag3, Gm44546, 9430038I01Rik, Echs1, Zfp941, Sirt3, Psmd13, Ifitm2, Gm45717, Rplp2, Snora52, ENSMUSG00000099103, Phlda2, Rps23rg1, Trappc5,
Gm45231, Timm44, Arglu1, Mir7654, Gm44515, Gm44761, Cfap97d2, Cln8, BB014433, Gm45274, Mcph1, Defb46, Gm15316, Nek5, Smim19, Slc20a2, Gins4, Ido1, Nsd3, ENSMUSG00000109953, Leprotl1, Dusp4, Lonrf1, Mtus1, ENSMUSG00000110036,
Helt, Stox2, Wdr17, Gm45540, ENSMUSG00000076392, ENSMUSG00000110318, Sap30, Gm26164, Naf1, Sh2d4a, Atp6v1b2, Armc6, Sugp2, Rex1bd, Uba52, Gm45546, Ccdc194, Mvb12a, Zfp709, Calr3, 1700030K09Rik, Med26, Large1, Gm45742, Nr3c2,
Slc10a7, Rbmxl1, Tbc1d9, ENSMUSG00000074228, Zswim4, Cacna1a, Rtbdn, Man2b1, Vps35, Orc6, 4930535O05Rik, Gm45640, Chd9, Gm45666, Gm15890, Nlrc5, ENSMUSG00000097194, 4930513N10Rik, Cmtm3, Ces2b, B3gnt9, Pskh1, Ist1, Ap1g1, Cmtr2,
Gm22193, Zfp1, Cfdp1, Gabarapl2, Cmc2, Cenpn, Gcsh, Plcg2, Hsbp1, Taf1c, Zfp469, Trhr2, Mc1r, Yap1, Gm45494, Arhgap42, ENSMUSG00000059658, Med17, Naalad2, Zfp317, Icam1, Zglp1, Pde4a, Herpud2, Gm29642,
St3gal4, 4930581F22Rik, Chek1, Gm8343, Or10d5j, Sc5d, Usp2, Dpagt1, Gm47204, Atp5mg, Cd3d, Gm22659, ENSMUSG00000080401, Npat, Atm, Cyp1a1, Gm17231, Rec114, Pkm, Gm15507, Rpl4, Zwilch, Zfp609, Gm47233, Adam10,
Rsl24d1, ENSMUSG00000111222, Dppa5a, ENSMUSG00000102882, Gm2109, Ttk, Gm28652, Gm37040, Lrrc78, Stag1, Tmem108, Cpne4, Nudt16l2, Manf, ENSMUSG00000090207, Mapkapk3, 1700102P08Rik, Qrich1, Impdh2, Cdc25a, Ptpn23, Fbxl2, Zkscan7, Tmem42, Gm9856,
Gm49323, Gm26618, Usp27x, Gm14379, Gm14820, Atp6ap2, Elk1, Cul4b, C1galt1c1, Stk26, ENSMUSG00000086173, Zic3, Gm8215, Mtm1, Gm47265, Renbp, Fam50a, Tmem47, Zfx, Snx12, Ogt, Rlim, Diaph2, Nxf2, Tceal6,
Tceal9, Irs4, ENSMUSG00000086426, Gnl3l, Sat1, Fancb, Mospd2

Transcription factor: Tfe3 (transcription factor E3)
